GO term: histone kinase activity
Species: Mus musculus
Database: Gene Ontology annotations
Description: Catalysis of the transfer of a phosphate group to a histone.
Identifier: GO:0035173
Parent terms: is a protein kinase activity; is a histone modifying activity
Child terms with annotated genes: histone H1 kinase activity (3); histone H2A kinase activity (3); histone H3 kinase activity (12); histone H2B kinase activity (2); histone H2AX kinase activity (5)
Aspect: molecular function
Evidence codes: IBA biological aspect of ancestor; IDA direct assay; IEA electronic annotation; IMP mutant phenotype; ISO sequence orthology

Genes annotated directly (9):
- Baz1b (bromodomain adjacent to zinc finger domain, 1B): enables, IBA
- Cdk1 (cyclin dependent kinase 1): enables, IBA; ISO; IEA
- Cdk2 (cyclin dependent kinase 2): contributes to, IEA; ISO
- Cdk5 (cyclin dependent kinase 5): enables, ISO
- Haspin (histone H3 associated protein kinase): enables, IMP (part of protein phosphorylation; occurs in oocyte) PMID:25645018; IEA
- Hipk4 (homeodomain interacting protein kinase 4): enables, IDA PMID:18022393
- Map3k7 (mitogen-activated protein kinase kinase kinase 7): enables, ISO; IEA
- Mst1 (macrophage stimulating 1 (hepatocyte growth factor-like)): enables, ISO
- Slk (STE20-like kinase): enables, ISO

Further genes annotated to more specific terms (20):
- Prkdc (protein kinase, DNA activated, catalytic polypeptide)
- Prkca (protein kinase C, alpha)
- Pkm (pyruvate kinase, muscle)
- Aurka (aurora kinase A)
- Prkcb (protein kinase C, beta)
- Jak2 (Janus kinase 2)
- Vrk1 (vaccinia related kinase 1)
- Prkaa1 (protein kinase, AMP-activated, alpha 1 catalytic subunit)
- Prkaa2 (protein kinase, AMP-activated, alpha 2 catalytic subunit)
- Prkaca (protein kinase, cAMP dependent, catalytic, alpha)
- Pkn1 (protein kinase N1)
- Chek1 (checkpoint kinase 1)
- Dcaf1 (DDB1 and CUL4 associated factor 1)
- Aurkb (aurora kinase B)
- Atr (ataxia telangiectasia and Rad3 related)
- Rps6ka4 (ribosomal protein S6 kinase A4)
- Bub1 (BUB1, mitotic checkpoint serine/threonine kinase)
- Cdk9 (cyclin dependent kinase 9)
- Atm (ataxia telangiectasia mutated)
- Rps6ka5 (ribosomal protein S6 kinase A5)
